Organism: Homo sapiens
Source: Enrichr library Rare Diseases AutoRIF Gene Lists
Set type: genes associated with a disease
Resource: https://amp.pharm.mssm.edu/geneshot/

Genes (120):
- AGA (aspartylglucosaminidase)
- ALK (ALK receptor tyrosine kinase)
- AMACR (alpha-methylacyl-CoA racemase)
- APC (APC regulator of Wnt signaling pathway)
- AQP1 (aquaporin 1 (Colton blood group))
- BAP1 (BRCA1 associated deubiquitinase 1)
- BAX (BCL2 associated X, apoptosis regulator)
- BCL2 (BCL2 apoptosis regulator)
- BCL2L11 (BCL2 like 11)
- BCR (BCR activator of RhoGEF and GTPase)
- BMF (Bcl2 modifying factor)
- BNIP3 (BCL2 interacting protein 3)
- C9orf72 (C9orf72-SMCR8 complex subunit)
- CA9 (carbonic anhydrase 9)
- CASP1 (caspase 1)
- CASP3 (caspase 3)
- CASP7 (caspase 7)
- CBS (cystathionine beta-synthase)
- CCM2 (CCM2 scaffold protein)
- CCND1 (cyclin D1)
- CD1A (CD1a molecule)
- CD34 (CD34 molecule)
- CD4 (CD4 molecule)
- CD44 (CD44 molecule (IN blood group))
- CD82 (CD82 molecule)
- CDC73 (cell division cycle 73)
- CDH16 (cadherin 16)
- CKM (creatine kinase, M-type)
- CLCNKB (chloride voltage-gated channel Kb)
- CLDN7 (claudin 7)
- COIL (coilin)
- COL3A1 (collagen type III alpha 1 chain)
- CTNNB1 (catenin beta 1)
- DENND1B (DENN domain containing 1B)
- DIABLO (diablo IAP-binding mitochondrial protein)
- EGFR (epidermal growth factor receptor)
- EIF2AK2 (eukaryotic translation initiation factor 2 alpha kinase 2)
- FAP (fibroblast activation protein alpha)
- FBN1 (fibrillin 1)
- FH (fumarate hydratase)
- FLCN (folliculin)
- FNIP1 (folliculin interacting protein 1)
- FNIP2 (folliculin interacting protein 2)
- GABARAP (GABA type A receptor-associated protein)
- GPNMB (glycoprotein nmb)
- GREM1 (gremlin 1, DAN family BMP antagonist)
- GSC (goosecoid homeobox)
- HIF1A (hypoxia inducible factor 1 subunit alpha)
- HP (haptoglobin)
- HRC (histidine rich calcium binding protein)
- HSD11B2 (hydroxysteroid 11-beta dehydrogenase 2)
- HTRA2 (HtrA serine peptidase 2)
- IDE (insulin degrading enzyme)
- IL3 (interleukin 3)
- INHBA (inhibin subunit beta A)
- KIF2A (kinesin family member 2A)
- KIT (KIT proto-oncogene, receptor tyrosine kinase)
- KRAS (KRas proto-oncogene, GTPase)
- KRT7 (keratin 7)
- LAT (linker for activation of T cells)
- LLGL1 (LLGL scribble cell polarity complex component 1)
- MAL (mal, T cell differentiation protein (MAL blood group))
- MAP1LC3B (microtubule associated protein 1 light chain 3 beta)
- MEN1 (menin 1)
- MITF (melanocyte inducing transcription factor)
- MLH1 (mutL homolog 1)
- MSC (musculin)
- MSH6 (mutS homolog 6)
- MTOR (mechanistic target of rapamycin kinase)
- MUTYH (mutY DNA glycosylase)
- MYC (MYC proto-oncogene, bHLH transcription factor)
- MYOG (myogenin)
- NMS (neuromedin S)
- PAH (phenylalanine hydroxylase)
- PAX8 (paired box 8)
- PDGFRA (platelet derived growth factor receptor alpha)
- PGC (progastricsin)
- PKD2 (polycystin 2, transient receptor potential cation channel)
- PKHD1 (PKHD1 ciliary IPT domain containing fibrocystin/polyductin)
- PKP4 (plakophilin 4)
- PLCG2 (phospholipase C gamma 2)
- POLE (DNA polymerase epsilon, catalytic subunit)
- PPARGC1A (PPARG coactivator 1 alpha)
- PRCC (proline rich mitotic checkpoint control factor)
- PRKAG2 (protein kinase AMP-activated non-catalytic subunit gamma 2)
- PTEN (phosphatase and tensin homolog)
- PVALB (parvalbumin)
- RAB27B (RAB27B, member RAS oncogene family)
- RAB35 (RAB35, member RAS oncogene family)
- REN (renin)
- RHO (rhodopsin)
- RHOA (ras homolog family member A)
- S100A1 (S100 calcium binding protein A1)
- SDHB (succinate dehydrogenase complex iron sulfur subunit B)
- SDHD (succinate dehydrogenase complex subunit D)
- SERPINA1 (serpin family A member 1)
- SMAD3 (SMAD family member 3)
- SMAD7 (SMAD family member 7)
- SMCR8 (SMCR8-C9orf72 complex subunit)
- SMS (spermine synthase)
- SPN (sialophorin)
- SQSTM1 (sequestosome 1)
- SSH1 (slingshot protein phosphatase 1)
- SSH2 (slingshot protein phosphatase 2)
- SSH3 (slingshot protein phosphatase 3)
- STK11 (serine/threonine kinase 11)
- TERT (telomerase reverse transcriptase)
- TF (transferrin)
- TFAM (transcription factor A, mitochondrial)
- TFE3 (transcription factor binding to IGHM enhancer 3)
- TFEB (transcription factor EB)
- TGFB1 (transforming growth factor beta 1)
- TGFB2 (transforming growth factor beta 2)
- THBS1 (thrombospondin 1)
- TSC1 (TSC complex subunit 1)
- TSC2 (TSC complex subunit 2)
- ULK1 (unc-51 like autophagy activating kinase 1)
- VHL (von Hippel-Lindau tumor suppressor)
- WDR41 (WD repeat domain 41)
- WT1 (WT1 transcription factor)

Gene set: Birt-Hogg-Dube syndrome
